Organism: Homo sapiens
Source: miEAA, miRPathDB GO Biological process mature

microRNAs (4):
hsa-miR-196b-5p, hsa-miR-4761-3p, hsa-miR-550a-3p, hsa-miR-9-3p

microRNA set: response to dopamine
